Organism: Mus musculus
Source: miEAA, miRTarBase mature

microRNAs (1):
mmu-miR-125b-5p

microRNA set: Ppt2
